V6R.p
Caenorhabditis elegans, WormBase anatomy annotations

post-embryonic cell of pedigree V6R.p

Identifier: WBbt:0007524
Parent terms: is a post-embryonic cell

Genes expressed here (2):
- mcm-4 (DNA replication licensing factor mcm-4): WBPaper00037904
- pop-1 (Protein pop-1): WBPaper00004579
